Disease: Goldberg-Shprintzen syndrome
Species: Drosophila melanogaster
Database: Alliance of Genome Resources disease annotations
Description: A syndrome characterized by intellectual disability, specific facial gestalt and Hirschsprung's disease and that has material basis in homozygous mutation in the KIAA1279 gene on chromosome 10q21.1.
Identifier: DOID:0060481
Synonyms: Goldberg-Shprintzen megacolon syndrome; GOSHS; KIFBP-related disorder
Parent terms: is a autosomal recessive disease; is a Hirschsprung's disease; is a syndrome; is a Craniofacial Abnormalities
Evidence codes: IEA electronic annotation

Associated genes (1):
- CG14043 (uncharacterized protein): implicated via orthology, IEA based on KIFBP (Hsa), Kifbp (Mmu), kifbp (Dre)
